ZNF605 (zinc finger protein 605)
Homo sapiens, ChEA3 tissue library, adipose

Content: genes co-expressed with the factor in samples of this tissue

Co-expressed genes (300):
ZNF773 AK9 MRPS17P1 LINC00680 ZNF785 ZNF701 ZNF549 AC156455.2 RP11-849H4.2 IQANK1 ZNF19 ZNF675 MCPH1 MTERF1 RP11-586D19.1 DLEU1 DFFB ZNF283 FRRS1L OPRD1 GTF2IP12 SRGAP3 ZNF470 SMIM8 NMNAT1
RP11-308D16.2 DPY19L2P2 GPATCH2L ZNF765 DNM1P51 RP5-1063M23.3 ZNF583 CTD-2311M21.2 ZNF674 DNAAF4 SRARP GABRG3 POLR1HASP SPDYE5 CYP4F8 FER1L5 NBPF9 ZNF774 SVOP GOLGA8R ZNF525 BMS1P1 ZNF555 TPTE2P2 ZNF737
ZNF154 METTL21EP KIF27 NBPF1 SMIM31 ZNF544 LRRC37A3 DET1 FRG1HP ZNF611 KAT6B ZNF790 ZNF708 HSD17B2 IFT38 SPDYE1 SHISAL2A ZMYM4 SLC28A2 CUBN RP11-515E23.1 ZNF567 SLC44A3-AS1 GNB5 ZNF486
MTAP WHAMMP3 TIMM23B XYLB DNAL1 KIAA2012 LASP1NB ZNF665 TTC6 ZKSCAN7 SBF2 ZNF714 ZNF225 CROCCP3 ZC3H12B CCDC32 KLHL42 ZNF660 ZNF141 ZNF585B GOLGA2P11 ZNF490 ZNF713 TNR TTC23
ZNF134 DNAI4 SLC26A8 ERICH3 ZNF529 GUSBP2 SYNE4 TET1 NYAP2 TSPAN10 EDRF1 PPP2R2B DUSP19 C12orf60 ZNF667 RP13-726E6.2 SCIMP ZNF543 SKINT1L ZNF808 MIA3 FAM227A LRTM3 TAOK1 ZNF81
IQCC CARD14 RP11-52B19.10 SPEF2 KCNB1 GIGYF2 METTL15 INSL6 ALG11 TMF1 ARHGEF9 CCDC148 THAP6 PARGP1 ZNF891 ZC3H6 YLPM1 ZNF519 TSGA13 LRP2BP SLC71A3P UHRF2P1 SLX4 CSNK1G1 GPR37L1
PMM2 CDK12 SSTR2 LRIG2 RP11-153M7.3 AC093642.5 HLA-L ZNF385C GMEB1 ZNF587 WRN ALOX12P2 LRRC37A4P HECW1 CFAP92 CHRNA5 ZNF347 ANKRD26 SCAND2P FAR2P1 PUS7L ZNF814 CH17-472G23.2 ANKRD36BP2 SCG3
PEAK1 TCTN2 SLC60A2 AC007040.11 RP11-1023L17.1 KCNV1 MOCS3 AC005281.1 ZNF608 RP11-10O17.1 SENP8 AC025335.1 TANC2 FAM161B VPS13B ATF7 MYOM3 MED6 LRRC37B PGM5P2 MUC22 ANKRD20A5P CHFR HMBOX1 RP11-526A4.1
PRDM2 MYT1L LRRC57 TTC21B RP11-551L14.4 BMS1 LYPD5 TYW5 AC005154.7 RPAP2 BCAS4 SRGAP2 ANXA13 TEX9 SEPTIN3 AC016712.1 ZNF614 CECR7 PDPK2P ABRAXAS1 TUNAR ZNF969P TAF1 SCN1A ZKSCAN3
TRIM17 SFT2D2 ZNF626 RSPH10B BDP1 PLEKHM3 ABI2 RP11-291L22.9 LRRD1 CNOT4 PSPC1 RP3-449O17.1 ZBTB35 ZNF440 CA5B ZNF793 PKD2L2 RPSAP36 XPNPEP3 ZNF649 ATP6AP1L MDS2 ZNF780B RP11-507M3.1 CEP152
GLB1L3 RP11-1277A3.2 LMLN RP11-274B21.2 DHRS2 ZNF782 ZNF606 KIF6 SPECC1L-ADORA2A MAGI2 SPDYE3 FAM47E MCF2L2 DENND2C ZNF670-ZNF695 EIF4G3 ANKRD20A3P PHF20L1 GADL1 ZNF595 R3HDM2 TBC1D32 L3MBTL1 ARK2N KIAA0586
USP54 AMZ1 DCDC1 OR7D2 RP1-274L7.4 CDC42BPA CHMP1B2P ERVFRD-1 ZNF718 HNRNPA1P45 PEX26 OLA1P3 SUGT1 ZNF571 MTRFR EPC1 PALB2 CTTNBP2NL ZNF41 AGO2 SLC35E3 ARL10 POLK RP11-167N24.3 CSPG4P10
